Hypoparathyroidism
Homo sapiens, DisGeNET, all sources

UMLS: C0020626
Class: Disease or Syndrome

Score 0.3 or more (2):
- CASR (calcium sensing receptor)
- GCM2 (GCM transcription factor 2)

Score 0.1 to 0.3 (40):
GATA3 PTH AIRE TBX1 HADHB PTH1R FAM111A ABCC6 ARVCF ATP7B COL4A5 COMT GP1BB HADHA HBB LIG4 MT-CO1 MT-CO2 MT-CO3 MT-ND1 MT-ND4 MT-ND5 MT-ND6 MT-TF MT-TH
MT-TL1 MT-TQ MT-TS1 MT-TS2 MT-TW RREB1 TBX2 NKX2-1 HIRA UFD1 SEC24C IRX5 NSUN2 PTRH1 JMJD1C

Score below 0.1, mostly text-mined (50):
PTHLH, SOX3, FGF23, QRSL1, ARR3, ASAH1, CXADR, HPT, PRKAR1A, SPG7, TBCE, VDR, NR1I3, TRIM13, PHPT1, NUDT11, CXADRP1, ADH1A, ADRA1A, ADRA2B, STS, BRS3, CALCA, AP2S1, CTLA4,
DGCR, DIAPH2, EDNRA, FHL1, FMR1, GNA11, GPR42, HSP90AA1, PTMS, SEA, SSTR4, TCF21, ST8SIA4, LPAR2, DGCR2, CXCR6, CLDN14, PTPN22, CHD7, ACKR3, CORO7, POF1B, NLRP5, TRPM6, HT
